# Liver cirrhosis

Organism: Homo sapiens
Source: Enrichr library Jensen DISEASES
Set type: genes associated with a disease
Resource: http://diseases.jensenlab.org/

Genes (12):
GLT8D2, CCDC68, MERTK, HLA-DRB1, HUS1, RNF7, NOTCH1, TULP1, BTNL2, HLA-DPB1, TSBP1, HLA-DRA
